# regulation of cellular respiration

Organism: Homo sapiens
Source: Harmonizome dataset GO Biological Process Annotations 2015
Set type: biological process

Any process that modulates the frequency, rate or extent of cellular respiration, the enzymatic release of energy from organic compounds. (Gene Ontology, GO_0043457)

Genes (13):
PNPT1, PINK1, SNCA, TRAP1, DNAJC15, PPARGC1A, CISD1, PRDM16, SLC25A23, PARK7, PRELID1, NOA1, NOS2

Link: http://amigo.geneontology.org/amigo/term/GO:0043457
